Structure: ABprpaapapp
Species: Caenorhabditis elegans
Database: Alliance of Genome Resources curated wild-type expression
Description: embryonic cell
Identifier: WBbt:0006292
Parent terms: is a embryonic cell

Genes expressed here (3):
- egl-18 (Putative transcription factor egl-18): (Nematoda Life Stage, in situ reporter) PMID:11532911
- elt-6 (Transcription factor elt-6): (Nematoda Life Stage, in situ reporter) PMID:11532911
- ten-1 (EGF-like domain-containing protein;Teneurin-1;Tox-GHH domain-containing protein): (Nematoda Life Stage, in situ reporter) PMID:15936327
